glycerophospholipase activity
Escherichia coli K-12, Gene Ontology annotations

Catalysis of the hydrolysis of a glycerophospholipid.

Identifier: GO:0004620
Synonyms: glycerophospholipid hydrolase activity
Parent terms: is a phospholipase activity
Child terms with annotated genes: A2-type glycerophospholipase activity (1); D-type glycerophospholipase activity (1); A1-type glycerophospholipase activity (4)
Aspect: molecular function
Evidence codes: IDA direct assay; IEA electronic annotation

Genes annotated directly (1):
- pldA (outer membrane phospholipase A): enables, IDA PMID:2653433; IEA

Further genes annotated to more specific terms (4):
clsB, pldB, rssA, tesA
